Organism: Macaca mulatta
Source: Gene Ontology annotations
Aspect: molecular function
Evidence codes: IBA biological aspect of ancestor; IEA electronic annotation

Genes annotated directly (4):
- ZP1 (zona pellucida glycoprotein 1): enables, IBA
- ZP2 (zona pellucida glycoprotein 2): enables, IBA; IEA
- ZP3 (zona pellucida glycoprotein 3): enables, IBA
- ZP4 (zona pellucida glycoprotein 4): enables, IBA; IEA

GO term: acrosin binding
Binding to acrosin, a protein that is found in the acrosomes of sperm and possesses protease and carbohydrate binding activities.
Identifier: GO:0032190
Parent terms: is a enzyme binding
